Organism: Escherichia coli K-12
Source: Gene Ontology annotations
Aspect: biological process
Evidence codes: IEA electronic annotation

Genes annotated directly (1):
- udk (uridine/cytidine kinase): involved in, IEA

GO term: CMP biosynthetic process
The chemical reactions and pathways resulting in the formation of CMP, cytidine monophosphate.
Identifier: GO:0009224
Synonyms: CMP anabolism; CMP biosynthesis; CMP formation; CMP synthesis
Parent terms: is a pyrimidine ribonucleoside monophosphate biosynthetic process; is a pyrimidine ribonucleotide biosynthetic process; is a CMP metabolic process
